Organism: Homo sapiens
Source: Enrichr library CCLE Proteomics 2020
Set type: proteins with high abundance in a cell line or tissue by mass spectrometry
Resource: https://portals.broadinstitute.org/ccle

Genes (1210):
KHDRBS3, ACOX1, ZNF516, PIK3CD, IRF5, PTGS1, CDK11B, UBE2E3, CCDC14, CCT3, KCNAB2, ZNF865, TFIP11, CCDC93, PIK3R1, RACK1, TUBG1, MIEF1, RAD9A, DHX35, DENND1A, TSPO, TLK1, ZNF787, GFOD1,
CD180, CLEC11A, TWNK, SATB1, TMEM131, MTF2, GTF2H2, DICER1, STOM, PTPN7, PTBP3, ELP3, RRP9, NPRL3, SAMM50, LARP1, GGNBP2, DDX52, SEC23B, PDCD4, RPL35A, SMG1, TYK2, TAF1C, TGFB1,
PRPF40B, TBC1D22A, CBX2, FBXO9, C11orf96, GART, ACACB, EPOP, NXF1, PRKCB, CUL4A, EXOC4, CHD1L, PHLPP1, NNT, STK25, RGS12, DNAH9, KMT2B, CDCA8, TCHP, UTP18, HUWE1, TEX30, ARL4A,
OGFOD2, SHOC2, MAPK6, TENM1, TAOK3, WDTC1, FBXO45, RBM28, VIRMA, GFOD2, MCRS1, RPS4X, NLRP10, EXOC8, CAPN7, TCEANC2, KBTBD6, DIAPH2, MTHFS, MTHFSD, U2AF2, CARS2, RFC1, ZBTB40, PPP1R3D,
CDK5RAP1, SMC5, ELMO1, TMEM120B, MORF4L2, EIF2B4, MCM3, INTS11, GNL3, INTS10, NETO2, CHUK, RPF1, NR2C1, SGK3, LRRC8C, PPM1D, TSNAX, RPL22, ELK3, STYX, KDM5A, PFKFB3, MPO, RHOA,
HP1BP3, KLHL36, AGO2, AMPD1, PPP2R3B, LPCAT2, HAT1, ZC3H13, TRAPPC6A, AGAP2, SPI1, MACROH2A1, POLG2, URB2, CLP1, RHOT1, STAT5A, MUC17, EML3, IFT122, FRG1, NBAS, LDB1, SETMAR, SPG7,
ANAPC7, ANKIB1, SNIP1, TRIM65, NKRF, KDM3B, NOL8, ZNF276, GCSAML, PHF8, UTP4, PHKA2, HPS4, EIF2S2, DNPH1, SELENOO, CA2, RMP64, STK36, PSMD3, C18ORF21, PARVG, PLCG1, TBKBP1, NOP58,
TARS3, ZNF292, ALDH16A1, NCKAP1L, BABAM2, ZBTB17, SF3B1, YTHDC2, PI4KA, PIP4K2A, SNRNP35, QTRT2, CCND2, PXK, KRIT1, FCHSD2, SH3BGR, RUNX1, MAN2B1, AP5Z1, MANBA, RAD17, PFKFB4, PRPF18, ZNF451,
ZC4H2, ZNF250, CDC16, MKRN2, MYO18A, GRID2IP, EXOSC2, SMC1B, ERCC8, ASXL1, KAT6B, INPP5B, PHF6, TRRAP, MDN1, DGKD, GTPBP1, IPCEF1, RAB43, SMYD3, BLM, SBF2, ZHX1, TRMT11, ATAD5,
APPBP2, THAP11, GUSB, LRIG2, SMCHD1, EFTUD2, GSTM3, SETD5, FER1L5, UNC45A, JAK3, SLC2A5, ELP4, GPATCH2L, PSD4, NET1, SUGCT, IGF2BP2, STAP1, WDR75, MYOC, TUT4, POLG, DCXR, ABHD17B,
CASP2, MCM6, ACSS1, EYA3, ITGB2, MEGF6, NFXL1, ATP2A3, ZNF480, CDK14, NTHL1, SNRPB2, CDH19, PPP6C, GPBP1L1, KIF2C, FUT4, SMG8, YTHDC1, WDR6, EIF2B3, HS6ST1, SEMA4A, MACROD1, ALKBH4,
GYPC, CDC45, TRA2B, KLHL25, NOM1, KDM2B, OXSR1, TAF3, HADH, TLK2, UXT, PPIP5K1, SENP5, EIF2B2, POLR1B, CENPI, ZSCAN12, RECQL4, SCFD2, OGT, RPL11, PRTN3, PLPPR3, MATK, TAF1,
THRAP3, SRP72, STIMATE-MUSTN1, TERF2, ACTR8, TRIM26, DISC1, RPS6KB1, ITPR2, SEC31A, PUS10, APAF1, FES, ABCF3, ERG, ATAD2, STXBP5, GPD1L, VPS16, NUP210, CEP135, MTOR, DDX49, CDC40, CHD7,
ZMAT2, DIS3L, ZCCHC7, MTREX, EEFSEC, SPRYD3, NADSYN1, RABGAP1L, KLHDC4, DHX34, CACNB3, RPS2, INTS1, ABCF1, SUZ12, FGGY, DEF6, RPLP0, USP22, DPY19L3, TSN, LAIR1, CHEK2, KHNYN, CSTF3,
KMT2D, TNRC18, AKIP1, RBBP5, ARRB2, KAT14, MAP3K4, PDIA5, IBTK, RBM34, NANP, METTL8, RFC5, TOP1, CYRIB, FPGS, MSH3, KSR2, GPN3, MFN2, ANP32B, PTK2B, SREBF1, MTNAP1, YDJC,
COMMD9, VAV1, HAUS5, LIMD2, MMS19, RPUSD4, FCHO1, UGGT1, CTR9, DEPDC5, FLT4, MYCBP2, MAN2C1, ATAD3C, ABRAXAS2, ULK3, FAAP20, N4BP2L1, PPP3CB, AZU1, SNRNP200, BOP, IFI16, ZNF142, SZT2,
CDC7, UBE2O, RPIA, POLR2B, ICE1, IRAK3, SMARCC1, ARMC8, THOP1, PSMD12, DCK, DGKZ, MSL3, SAMSN1, CCNL2, BRD1, USP37, SRPK1, FER, VPS13C, MTBP, KDM3A, KIF15, TMCO6, MSH2,
CYTL1, CAMKK2, PTPRA, STARD7, BIRC7, MTMR14, EIF3H, DCUN1D4, CABIN1, EDC4, EIF3D, HELB, CHSY3, RGL2, MTA1, DDX50, SCCPDH, EIF5B, TOP2B, RPL7L1, TCF25, MAPK12, FERMT3, RBPJ, CSK,
SBNO1, DIP2A, TAF4B, EED, SERPINB1, CHST11, ARMCX5, MCM7, MITD1, LGALS9C, BTRC, TFB1M, ACOT11, SMARCAD1, CHID1, RCC2, CEP120, MOB1B, AGPAT5, APBB1IP, RBM5, KCNB1, SIN3A, FBXW2, WRN,
TYW1, KDM1A, ICE2, ARHGAP25, CEP78, NOP56, INTS6L, ABCA13, RSAD1, SMARCA2, RILPL2, SMARCA4, UTP6, GCN1, DHX8, DUS3L, IGSF10, CSNK1E, CYFIP1, FANCA, ATXN10, ANKLE1, SLC25A40, WDR37, PPIP5K2,
ATAD2B, MLH1, CDK1, CD200, TENT2, RHBDD2, NMT2, ZNF623, ADAT1, PTPN22, GZF1, ST3GAL5, IMP4, PLD6, OSGEP, MYO1F, RALY, NUDT3, ACSL6, TCERG1, MIS18BP1, UBBP4, EVC2, MCM9, ATP5F1C,
DDX10, HDAC1, KARS1, RFX3, NOL10, SOX4, USP38, ARAF, DNAAF5, TCP1, SETDB2, MCM5, HSP90AA4P, ARHGEF1, KDM5D, DNAJA2, ATAD1, GPN1, ZBED4, PTPN11, GDI2, RASSF1, CNOT10, CYTH2, PIAS1,
FTSJ3, DOCK2, RPGR, ZNF711, PCYOX1L, PPP6R1, DDX54, SETD3, GEMIN5, C2CD5, TAB3, IL2RG, MTPAP, CRIPT, DHX38, EID1, L3MBTL2, RAB37, GCA, SMARCB1, EPX, ZC3H3, CCT6A, GPR108, CEBPE,
DYRK1A, DOK2, RELT, ZWILCH, GMDS, MCM8, SLK, SELENOW, XXYLT1, XPNPEP1, DAGLB, EIF3M, POU2AF1, CCNY, UPF1, STAT5B, PBX2, ZNHIT6, PARP2, SMC2, ZNF512, FMNL1, UBASH3B, ADISSP, PSMG2,
HMGN5, NSUN4, ORC6, BTK, WASHC5, POLK, RSBN1L, TRAPPC12, GFI1, CRACR2A, EIF4A3, TTC7B, PPP3CA, GCDH, ARHGAP26, HSD17B11, VPS33A, ETV6, CCNC, DOCK11, SNX5, EIF3E, ZC3HAV1L, MUS81, TDP1,
WDR35, CENPC, DHX33, HK2, ARHGDIB, INTS4, PUM3, CPN1, BZW2, PIGO, NLE1, MRTO4, STAT3, KAT7, DGAT1, INPP5D, LXN, GMFG, RPS10, BTBD10, LRRC58, FHOD1, CWC22, NMD3, CNTRL,
TMPPE, FEN1, EXOC2, HERC1, TDG, LARS1, TMEM94, CASTOR2, HUS1, ANAPC4, CCNH, DRG1, PAICS, TMED2, BCR, ODF2L, NCLN, TRAPPC6B, RPUSD3, HELLS, CYB5R4, WDR12, RPL6, ZMYM1, NMNAT3,
ZNF22, ZNF776, ERCC2, SMG7, TEAD4, FILIP1, DENND1C, PLD1, IMPACT, STK38, SCYL2, RNASEH2B, ADNP, DDX20, UHRF1, HDAC2, IGHMBP2, VPS18, ARMC5, ANAPC1, LZTS1, VPS11, ZNF195, DDOST, RRM1,
DPF2, BRD3, DNMT3A, PTPRE, RNF123, DHX37, AMMECR1L, ACTR2, NSUN5, EEF1G, IKZF4, CNOT8, PPAT, MYSM1, ZRANB3, EXOSC10, CIRSR, RPP38, EFHB, ROS1, GRAMD4, CCT4, FBL, U2SURP, DOCK8,
TUBGCP2, DHX30, POLE, SLF2, SYMPK, INTS15, MAPKAPK2, BRPF1, CUTC, CARNMT1, UBE2E2, PRSS57, ZNF146, CCT8, PTEN, FAM204A, MORF4L1, HES1, RAB33A, POLRMT, ENGASE, RUNX1T1, DEPTOR, SUPT3H, MAPKAPK3,
RNF43, LRRC42, RBM15B, EZH1, DYNC2I2, DENND3, VARS1, DIAPH1, ZCCHC3, ZCCHC4, ANKRD27, PRPF31, FRA10AC1, DENND5B, ZNF496, KCNQ5, RPS23, RNF20, CNOT6, RABGGTA, EXOC1, EXOC3, EIF2B5, BMS1, HELZ,
DDB1, CDT1, AGO4, CCZ1, RAF1, CPSF3, DDX21, BUD23, ST3GAL1, PRDM15, MAPKAPK5, RALGAPA2, VPS36, CCNA2, POLA1, EGFL7, TOX, EIF3A, PSMD11, MAP7D3, KDM5C, TOPAZ1, ORC5, OSBPL1A, KANSL3,
CARD9, ATP2A1, DDX55, DKC1, SENP2, MAP2K7, CEP152, TAOK1, CSNK1D, ZNF627, VRK3, THEMIS, ZNF658, DDX18, FHIP2A, RGS18, HIC2, YJU2B, NOL9, TRAF6, PKN1, DDX4, SLC25A36, PRPF6, ARHGAP15,
DCAF13, KDM4B, THOC2, DUS1L, SIMC1, PI4KB, ACAP2, RUVBL2, CDK8, RPAP2, VAV3, IMPA2, CHD1, GMIP, SETDB1, EIF2A, NCF1B, DARS1, NSMAF, ADSL, SMC4, WDR41, MTA2, OGFOD3, DDX56,
UMPS, PIK3R4, VPS26B, RNF40, ZNF121, DIP2B, RPS6KB2, EHMT2, SKA2, PMS1, CDK6, PFKL, ARHGAP45, AKAP6, CPSF1, RPS3A, TRIM13, SSRP1, BPTF, HACE1, RAD54L2, KAT6A, WDR59, TRIM71, ARHGEF2,
VRK1, MBTD1, RAB44, DMXL1, TMA7, OLA1, EDF1, BAP1, MUTYH, CNOT1, GMPR2, ABHD17A, CNOT11, ZBTB48, AIF1, ATP8A1, LUC7L3, MLKL, CMSS1, MARS2, PIK3C2B, TENT5A, CUBN, KDM1B, GRK6,
ZMYM3, FBXW9, EP400, ZNF670, APEX1, MAP1S, MRPS26, XRN2, PIP4K2B, DCLRE1B, BRIP1, RPL5, TPP2, FLI1, KHDRBS2, SRD5A3, FAM117A, CYB5D2, POLD1, CSNK2A2, PUS3, DGKH, HNRNPR, ADA2, ELANE,
BMP2K, ALS2, TRIM25, HAUS4, DEPDC1, THEMIS2, NOP9, DDX6, BRAT1, SHANK3, TRAPPC9, TRPC4AP, TTC13, GIT1, ZNF740, SIX5, FBXO3, TTC39C, JCAD, ECPAS, DOK1, UBE2E1, DHX29, ANAPC5, PIBF1,
SMPDL3B, RB1, GIT2, NFX1, RPL17, DDX24, RASGRP2, TRIM24, UBR5, SNX2, APOBEC3C, SUPT16H, IARS1, ITGB1BP1, STK33, TRIM31, KIT, TBC1D4, HS6ST2, EZH2, RBIS, TSEN2, ELP6, FBLL1, PLEKHA2,
SPN, CHD4, PCTP, PIK3CB, GTPBP4, SEPSECS, AMMECR1, CWF19L1, LY75, VPS13A, BRMS1, PATZ1, CEP63, GRK2, SUPV3L1, LCOR, EIF3C, CASP8AP2, TGDS, TUBGCP3, SPAST, GNL3L, FIBP, UPF2, ANKS3,
PLCG2, DIMT1, RWDD3, NAA40, DNA2, SEMA4D, OGFOD1, NOA1, MSN, ARHGAP9, GNL2, RAB4A, ATP13A2, RAC3, CUL2, MED14, USP24, PDCD10, KLHDC8B, HSPB7, LCP2, GK, POGLUT1, GTF2H3, MAP4K2,
ABHD14A, IRX3, ATP11C, TIMM17B, PLEK, UCKL1, AMT, GALNT1, POLR2A, ARRB1, CTC1, PRIM2, CHSY1, WDR48, IDUA, SLC25A19, PDE12, PDS5A, PGM2, SMG5, CORO1A, RUNX2, CCT7, PHF20L1, CPNE7,
ATP9B, PCID2, MIDEAS, LBR, KIN, KDM5B, KLHL41, RBM22, SDAD1, MCM10, ORC4, PYGL, PLCB2, RPTOR, THAP12, MEPCE, EXOC6, RFC3, TRAF2, MED16, RECQL5, TOP3B, TELO2, SMC1A, EIF4A2,
TANGO6, KAT2A, GAK, ZNF335, VPS8, SMU1, MRPS9, CCDC88C, PAPOLA, EXOSC9, USP48, SCAP, MYO1G, YEATS4, MPC1, MSH6, MIB1, SMARCA5, RCOR3, KIF2A, GPCPD1, CD4, PUS1, CENPL, MTSS1,
HAUS3, MAPK14, LRPPRC, POLM, RAC2, SOWAHD, RPP30, CTSG, SMAD1, GSPT2, HSF2, ABCE1, NUP160, RAD51C, TAF5L, TRPM6, INO80, PTPRCAP, MORC3, NDUFS7, ARHGEF6, ARPC2, RPL13, TADA2B, SEPTIN6,
PSTPIP2, TTC7A, PRG4, ERCC3, TAF1B, DNAJC13, NICOL1, PIP, SMC3, PDCD11, SMARCD2, STK38L, CDK3, AP3M2, CHD5, SIGLEC10, PIK3C3, DDX39B, KIAA1958, SUV39H2, XYLB, CD33, FKBP4, POC5, UVRAG,
METTL13, CD34, DNAJC12, TTC8, LIG1, KIF26B, GPI, DDX31, LIG3, COP1, NOP14, ZNF568, RPS19, MED12, KMT5B, FCGR2B, TBCD, MPP1, LYST, BST1, WDFY4, PREP, MCM2, BRD10, WDR46,
TRPC4, EXOC7, DCP2, WAPL, C14orf93, UNC13D, PTPMT1, F10, SLX9, PBRM1, DDX42, SH3BP1, TK1, RETN, NIFK, MAN2A2, ICA1, MBLAC2, BAZ1B, ZBTB44, RNF14, ZNF654, DOT1L, DDX46, ARID1A,
TFAM, STK26, CLDN12, MEN1, PIK3CG, MCM4, ZC3H12C, CHTF18, UTP3, BOP1

Set: KASUMI1 HAEMATOPOIETIC AND LYMPHOID TISSUE TenPx28
